Organism: Homo sapiens
Source: Harmonizome dataset COSMIC Cell Line Gene CNV Profiles
Set type: cell line
Association: gene-cell line associations by copy number variation of gene across cell lines
Measurement: copy number variation by microarray

High copy number (377):
NMU PDCL2 SLC25A38 SNORA6 CCR8 MOBP CX3CR1 RPSA TTC21A SSUH2 ACVR2B-AS1 EXOG LINC00312 CEP135 LMCD1-AS1 XIRP1 CSRNP1 SRD5A3-AS1 SCN5A CAV3 ACVR2B EIF1B-AS1 LMCD1 STAG1 MYRIP
EXOC1 GORASP1 WDR48 SCN11A OXTR SCN10A KDR CLOCK CTDSPL LOC644145 ITGA9 TMEM165 SRD5A3 NCK1 ARMC8 SLC35G2 SOX14 IL20RB NME9 DANCR MIR4449 A4GNT LINC01618 DZIP1L COPB2
CLDN18 ERVMER34-1 CRACD SNORA26 DBR1 RASL11B CLDN5 LNX1-AS1 MRAS HIRA SGCB PRR23B FAIM USP46 C22orf39 UFD1 LRRC66 CDC45 LNX1-AS2 MRPL40 PRR23C PISRT1 FIP1L1 MRPS22 LNX1
CEP70 BPESC1 DCUN1D4 PRR23A FOXL2 SCFD2 TBCB ESYT3 OVOL3 POLR2I KIT PIK3CB SPATA18 LRFN3 CLIP3 UPK1A-AS1 PRODH2 ALKBH6 RBM42 IGFLR1 SDHAF1 THAP8 TYROBP KIRREL2 APLP1
LIN37 KMT2B ETV2 ARHGAP33 LOC100134317 ZBTB32 HSPB6 HCST HAUS5 ZNF565 COX6B1 PSENEN WDR62 NFKBID NPHS1 UPK1A SYNE4 U2AF1L4 ZNF146 CHIC2 CCDC116 TMEM147 YDJC RPL21P44 ZNF566
DMKN GSX2 LOC644189 SBSN ZFP14 ZFP82 GAPDHS LINC00665 LOC100506469 ATP4A LOC728752 ZNF260 LINC00895 GNB1L SDF2L1 UBE2L3 SEPT5-GP1BB RTL10 PDGFRA MIR130B MIR301B TBX1 PPIL2 MIR185 SS18L1
MIR1286 RTN4R TXNRD2 HRH3 LSM14B ARVCF TANGO2 LOC388849 MIR4761 LINC00896 MTG2 COMT PSMA7 LOC284865 MIR133A2 NCOA5 DGCR6L CRMA CD40 DGCR8 CDH22 SLC12A5 TRMT2A MIR1306 RANBP1
MIR1-1HG ZNF334 PI4KAP2 TMEM191C SLC35H1 MIR1-1 USP41P RIMBP3 MKRN7P ELMO2 ZDHHC8 MIR3618 PI4KAP1 TMEM191B GATA5 RIMBP3C LAMA5 MIR3616 CABLES2 POM121L8P TP53RK OSBPL2 ADRM1 RPS21 MIR4758
OCSTAMP HIC2 SLC2A10 RBBP8NL SLC13A3 MIR1257 PPP1R3D SYCP2 GGT2P PREX1 CSE1L MIR4533 POM121L7P ARFGEF2 EDN3 ZNF74 UQCRFS1 FAM217B CDH26 LINC00494 MIR646HG PABPC1L SCARF2 PHACTR3 OSER1
BCRP2 ZNF831 KCNK15 SNORD12C CCN5 ADA APCDD1L SNORD12B ZNFX1 CTSZ ATP5F1E NELFCD YWHAB OSER1-DT ZMYND8 LOC100131496 VAPB TAF4 LOC100506384 JPH2 SNORD12 NCOA3 KLHL22 LINC03103 NPEPL1
EYA2 STAU1 R3HDML ZFAS1 TUBB1 MED15 PRELID3B DDX27 SLMO2-ATP5E RIMS4 STX16 APCDD1L-DT GNAS SERPIND1 TMEM191A MIR3646 TTPAL POM121L4P SPATA2 SNAI1 UBE2V1 TOX2 HNF4A PEDS1 SNAP29
SLC7A4 GNAS-AS1 GDAP1L1 PEDS1-UBE2V1 LINC01620 MIR298 FITM2 MIR296 TSHZ3 RNF114 SULF2 P2RX6P PI4KA SLC9A8 LZTR1 CRKL SERINC3 MC3R THAP7 ZNF536 P2RX6 CDH4 THAP7-AS1 LRRC74BNL PKIG
CEBPB AIFM3 KCNG1 BCAS4 MIR645 POP4 MOCS3 PLEKHF1 DPM1 PARD6B RIPOR3 ADNP C19orf12 MIR3194 ATP9A LOC284395 PTPN1 VSTM2B SALL4 NFATC2 CCNE1 URI1 CBLN4 ZFP64 DOK5
TSHZ2 CYP24A1 MIR4756 SUMO1P1 ZNF217 BCAS1 PFDN4 ADAMTS6 LOC391322 GSTT1 GSTTP2 PDE4D SNORA62 GSTT4 SMARCB1 RGL4 VPREB3 C22orf15 MMP11 ZNF70 GUSBP11 CHCHD10 CABIN1 CES5AP1 DERL3
LOC388882 ZDHHC8BP GSTT2 DDT MIF IGLL1 DDTL SLC2A11 GGT5 SUSD2 COX7A1 CAPNS1 GNAZ RSPH14 FBXW4P1 RAB36 ZNF382 ZNF461 ZNF529 ZNF567 BCR IGHG1 IGHE IGHD ADAM6
FAM30A LINC00226

Low copy number (1):
- LOC649352 (ubiquitin carboxyl-terminal hydrolase 17-like protein 2-like)

Set: NCI-H2085
disease: adenocarcinoma; non-small cell lung cancer (Cell Line Ontology, CLO_0008047)
